Organism: Homo sapiens
Source: Human Phenotype Ontology gene annotations

Genes with this phenotype in their diseases (41):
- IL6ST (interleukin 6 cytokine family signal transducer): hyper-IgE recurrent infection syndrome 4, autosomal recessive (OMIM:618523, 1/1)
- PEX19 (peroxisomal biogenesis factor 19): peroxisome biogenesis disorder 12A (Zellweger) (OMIM:614886)
- COL25A1 (collagen type XXV alpha 1 chain): Neurogenic arthrogryposis multiplex congenita (ORPHA:1143, occasional)
- GLI3 (GLI family zinc finger 3): Pallister-Hall syndrome (ORPHA:672, very rare); Greig cephalopolysyndactyly syndrome (OMIM:175700)
- ALG14 (ALG14 UDP-N-acetylglucosaminyltransferase subunit): myopathy, epilepsy, and progressive cerebral atrophy (OMIM:619036, 2/5)
- CNTN1 (contactin 1): Compton-North congenital myopathy (OMIM:612540)
- KCNJ5 (potassium inwardly rectifying channel subfamily J member 5): Andersen-Tawil syndrome (ORPHA:37553, occasional)
- IFT122 (intraflagellar transport 122): cranioectodermal dysplasia 1 (OMIM:218330)
- FBN2 (fibrillin 2): congenital contractural arachnodactyly (OMIM:121050)
- NFIX (nuclear factor I X): Malan overgrowth syndrome (ORPHA:420179, occasional)
- TWIST1 (twist family bHLH transcription factor 1): TWIST1-related craniosynostosis (OMIM:123100)
- DPH1 (diphthamide biosynthesis 1): developmental delay with short stature, dysmorphic facial features, and sparse hair 1 (OMIM:616901, 8/8); Craniofacial dysplasia-short stature-ectodermal anomalies-intellectual disability syndrome (ORPHA:459061, occasional)
- IL11RA (interleukin 11 receptor subunit alpha): craniosynostosis and dental anomalies (OMIM:614188, occasional)
- TBC1D7 (TBC1 domain family member 7): macrocephaly/megalencephaly syndrome, autosomal recessive (OMIM:248000, 3/4)
- ERGIC1 (endoplasmic reticulum-golgi intermediate compartment 1): Neurogenic arthrogryposis multiplex congenita (ORPHA:1143, occasional)
- IDS (iduronate 2-sulfatase): mucopolysaccharidosis type 2 (OMIM:309900)
- SCN4A (sodium voltage-gated channel alpha subunit 4): congenital myopathy 22A, classic (OMIM:620351, 2/2)
- TRAIP (TRAF interacting protein): Seckel syndrome 9 (OMIM:616777, 2/3)
- ATP6V0A2 (ATPase H+ transporting V0 subunit a2): wrinkly skin syndrome (OMIM:278250, 1/1)
- HSD17B4 (hydroxysteroid 17-beta dehydrogenase 4): d-bifunctional protein deficiency (OMIM:261515, 11/12)
- SCARF2 (scavenger receptor class F member 2): van den Ende-Gupta syndrome (OMIM:600920, 4/4)
- RYR1 (ryanodine receptor 1): King Denborough syndrome (OMIM:619542, 1/1)
- IFT140 (intraflagellar transport 140): short-rib thoracic dysplasia 9 with or without polydactyly (OMIM:266920, 1/11)
- KRAS (KRas proto-oncogene, GTPase): Noonan syndrome 3 (OMIM:609942)
- ASXL3 (ASXL transcriptional regulator 3): Bainbridge-Ropers syndrome (OMIM:615485, 1/12)
- AGO2 (argonaute RISC catalytic component 2): Lessel-Kreienkamp syndrome (OMIM:619149, 1/21)
- KIF15 (kinesin family member 15): 21q22.11q22.12 microdeletion syndrome (ORPHA:261323, occasional)
- FBN1 (fibrillin 1): progeroid and marfanoid aspect-lipodystrophy syndrome (OMIM:616914)
- EXTL3 (exostosin like glycosyltransferase 3): immunoskeletal dysplasia with neurodevelopmental abnormalities (OMIM:617425, 1/3)
- DPH2 (diphthamide biosynthesis 2): Craniofacial dysplasia-short stature-ectodermal anomalies-intellectual disability syndrome (ORPHA:459061, occasional)
- SCYL2 (SCY1 like pseudokinase 2): Neurogenic arthrogryposis multiplex congenita (ORPHA:1143, occasional)
- KPTN (kaptin, actin binding protein): macrocephaly-developmental delay syndrome (OMIM:615637, 3/9); Macrocephaly-developmental delay syndrome (ORPHA:397612, occasional)
- SOX6 (SRY-box transcription factor 6): Tolchin-Le Caignec syndrome (OMIM:618971, 2/19)
- PRIM1 (DNA primase subunit 1): primordial dwarfism-immunodeficiency-lipodystrophy syndrome (OMIM:620005, 1/5)
- SPOUT1 (SPOUT domain containing methyltransferase 1): neurodevelopmental disorder with poor growth, seizures, and brain abnormalities (OMIM:621154, 1/1)
- IFT43 (intraflagellar transport 43): cranioectodermal dysplasia 3 (OMIM:614099, 1/2)
- ARCN1 (archain 1 coat protein complex I subunit delta): short stature, rhizomelic, with microcephaly, micrognathia, and developmental delay (OMIM:617164, 1/4)
- THUMPD1 (THUMP domain 1 NAT10 acetyltransferase adaptor): neurodevelopmental disorder with speech delay and variable ocular anomalies (OMIM:619989)
- RFX7 (regulatory factor X7): intellectual developmental disorder, autosomal dominant 71, with behavioral abnormalities (OMIM:620330, 1/14)
- RNU4-2 (RNA, U4 small nuclear 2): neurodevelopmental disorder with hypotonia, brain anomalies, distinctive facies, and absent language (OMIM:620851, 1/49)
- KCNJ2 (potassium inwardly rectifying channel subfamily J member 2): Andersen-Tawil syndrome (ORPHA:37553, occasional)

Phenotype: Scaphocephaly
Scaphocephaly is a subtype of dolichocephaly where the anterior and posterior aspects of the cranial vault are pointed (boat-shaped). Scaphocephaly is caused by a precocious fusion of sagittal suture without other associated synostosis.
Identifier: HP:0030799
Parent terms: is a Dolichocephaly
